GO term: thiamine transmembrane transporter activity
Species: Bos taurus
Database: Gene Ontology annotations
Description: Enables the transfer of thiamine from one side of a membrane to the other. Thiamine is vitamin B1, a water soluble vitamin present in fresh vegetables and meats, especially liver.
Identifier: GO:0015234
Synonyms: thiamin permease activity; thiamin transmembrane transporter activity; thiamine permease activity; vitamin B1 transporter activity
Parent terms: is a vitamin transmembrane transporter activity; is a azole transmembrane transporter activity; is a sulfur compound transmembrane transporter activity
Child terms with annotated genes: thiamine pyrophosphate transmembrane transporter activity (2)
Aspect: molecular function
Evidence codes: IBA biological aspect of ancestor; IEA electronic annotation

Genes annotated directly (1):
- SLC19A2 (solute carrier family 19 member 2): enables, IBA; IEA

Genes annotated directly: enables, IEA (4):
SLC22A2, SLC22A1, SLC19A3, SLC47A1

Further genes annotated to more specific terms (2):
- SLC44A4 (solute carrier family 44 member 4)
- SLC25A19 (solute carrier family 25 member 19)
